Organism: Macaca mulatta
Source: Gene Ontology annotations
Aspect: biological process
Evidence codes: IEA electronic annotation

Genes annotated directly (1):
- CX3CR1 (C-X3-C motif chemokine receptor 1): involved in, IEA

GO term: negative regulation of microglial cell mediated cytotoxicity
Any process that stops, prevents or reduces the frequency, rate or extent of microglial cell mediated cytotoxicity.
Identifier: GO:1904150
Synonyms: down regulation of microglial cell mediated cytotoxicity; down-regulation of microglial cell mediated cytotoxicity; downregulation of microglial cell mediated cytotoxicity
Parent terms: is a negative regulation of leukocyte mediated cytotoxicity; is a negative regulation of myeloid leukocyte mediated immunity; is a regulation of microglial cell mediated cytotoxicity
Regulates: negatively regulates microglial cell mediated cytotoxicity
